Compound: PALIFERMIN
Species: Homo sapiens
Database: DGIdb

Targets (7):
- FGFR1 (fibroblast growth factor receptor 1): TdgClinicalTrial
- FGFR3 (fibroblast growth factor receptor 3): TEND, TdgClinicalTrial
- HSPG2 (heparan sulfate proteoglycan 2): TdgClinicalTrial
- FGFR4 (fibroblast growth factor receptor 4): TEND, TdgClinicalTrial
- FGFR2 (fibroblast growth factor receptor 2): agonist; ChEMBL, GuideToPharmacology, TEND, TTD, TdgClinicalTrial
- NRP1 (neuropilin 1): TdgClinicalTrial
- SFTPA1 (surfactant protein A1): NCI
